# Craniofacial Dysostosis

Organism: Homo sapiens
Source: DisGeNET, all sources
Class: Disease or Syndrome

Score 0.3 or more (1):
FGFR2

Score below 0.1, mostly text-mined (13):
- FGFR3 (fibroblast growth factor receptor 3)
- BGN (biglycan)
- FGF2 (fibroblast growth factor 2)
- FGFR1 (fibroblast growth factor receptor 1)
- GPC3 (glypican 3)
- IK (IK cytokine)
- MSX1 (msh homeobox 1)
- NPPC (natriuretic peptide C)
- TK1 (thymidine kinase 1)
- TK2 (thymidine kinase 2)
- TKTL1 (transketolase like 1)
- DYRK3 (dual specificity tyrosine phosphorylation regulated kinase 3)
- NUBP2 (NUBP iron-sulfur cluster assembly factor 2, cytosolic)

UMLS: C0010273
